Organism: Rattus norvegicus
Source: Rat Genome Database disease ontology annotations
Evidence codes: ISO sequence orthology

Genes annotated directly (2):
- Ranbp2 (RAN binding protein 2): ISO from ClinVar PMID:25741868
- Scn4a (sodium voltage-gated channel alpha subunit 4): ISO from OMIM; ISO from ClinVar PMID:10534266

Disease: congenital myasthenic syndrome 16
A congenital myasthenic syndrome that has material basis in heterozygous or homozygous mutation in the SCN4A gene on chromosome 17q23.
Identifier: DOID:0110682
Synonyms: CMS16; congenital myasthenic syndrome, acetazolamide-responsive; myasthenic syndrome due to mutation in SCN4A
Parent terms: is a autosomal recessive disease; is a congenital myasthenic syndrome
